Galactokinase deficiency
Homo sapiens, Enrichr library Rare Diseases GeneRIF Gene Lists

Set type: genes associated with a disease
Resource: https://www.ncbi.nlm.nih.gov/gene/about-generif

Genes (13):
ACADM, AGA, ALG9, AMH, FSHB, GALE, GALK1, GALT, IGF1, MGAT1, NOX1, PAH, UGT8
